Organism: Danio rerio
Source: FishEnrichr library GO Biological Process GeneRIF
Set type: genes linked to the term through PubMed papers that mention both

Genes (16):
- camk1da (calcium/calmodulin dependent protein kinase IDa)
- camk1db (calcium/calmodulin dependent protein kinase IDb)
- cdk9 (cyclin dependent kinase 9)
- hipk2 (homeodomain interacting protein kinase 2)
- kif7 (kinesin family member 7)
- larp7 (La ribonucleoprotein 7, transcriptional regulator)
- mapk1 (mitogen-activated protein kinase 1)
- mapk3 (mitogen-activated protein kinase 3)
- ppfia1 (PTPRF interacting protein alpha 1)
- ppp1cb (protein phosphatase 1, catalytic subunit, beta isozyme)
- ppp1r12a (protein phosphatase 1, regulatory subunit 12A)
- ptpa (protein phosphatase 2 phosphatase activator)
- ptpn9a (protein tyrosine phosphatase non-receptor type 9a)
- stat3 (signal transducer and activator of transcription 3 (acute-phase response factor))
- stat6 (signal transducer and activator of transcription 6, interleukin-4 induced)
- tbk1 (TANK-binding kinase 1)

Gene list: peptidyl-histidine dephosphorylation (GO:0035971)
